# ectopic Bergmann glia cells

Organism: Mus musculus
Source: Mouse Genome Informatics, Mammalian Phenotype annotations of single-gene genotypes

abnormal position of one or more astrocyte-type glia cells associated with Purkinje cells in the cerebellum

Genes whose perturbation gives this phenotype (4):
- Adgrg1 (adhesion G protein-coupled receptor G1): Adgrg1<tm1Lex>/Adgrg1<tm1Lex> PMID:19515912
- Dner (delta/notch-like EGF repeat containing): Dner<tm1Hta>/Dner<tm1Hta> PMID:15965470
- Eif2b5 (eukaryotic translation initiation factor 2B, subunit 5 epsilon): Eif2b5<tm1.1Vdk>/Eif2b5<tm1.1Vdk> PMID:26974157
- Lyst (lysosomal trafficking regulator): Lyst<bg>/Lyst<bg> PMID:1523694

Identifier: MP:0002763
Synonyms: heterotopic Bergmann glia cells
Parent terms: is a abnormal Bergmann glial cell morphology
